Organism: Homo sapiens
Source: MSigDB 2026.2.Hs, GO cellular component

Members (14):
- PRMT5 (protein arginine methyltransferase 5)
- SNRPE (small nuclear ribonucleoprotein polypeptide E)
- PRMT1 (protein arginine methyltransferase 1)
- RIOK1 (RIO kinase 1)
- ERH (ERH mRNA splicing and mitosis factor)
- SNRPD1 (small nuclear ribonucleoprotein D1 polypeptide)
- COPRS (coordinator of PRMT5 and differentiation stimulator)
- WDR77 (WD repeat domain 77)
- SNRPF (small nuclear ribonucleoprotein polypeptide F)
- SNRPD3 (small nuclear ribonucleoprotein D3 polypeptide)
- SNRPG (small nuclear ribonucleoprotein polypeptide G)
- SNRPB (small nuclear ribonucleoprotein polypeptides B and B1)
- CLNS1A (chloride nucleotide-sensitive channel 1A)
- SNRPD2 (small nuclear ribonucleoprotein D2 polypeptide)

Gene set: GOCC_METHYLOSOME
methylosome
Exact source: GO:0034709
